CPA2 (Homo sapiens): relations recorded in MSigDB transcription factor motif sets

CPA2 has its expression controlled by ETS2; FOXF2; FOXO4; HSF1; LEF1; MEF2A; RUNX1; RUNX2; VDR.